# 3-hydroxy-2-methylbutyryl-CoA dehydrogenase activity (GO:0047015)

Organism: Homo sapiens
Source: miEAA, GO Annotations indirect mature

microRNAs (6):
hsa-miR-92a-3p hsa-miR-877-3p hsa-miR-34a-5p hsa-miR-124-3p hsa-miR-320a-3p hsa-miR-196b-5p
